Organism: Homo sapiens
Source: DGIdb

Targets (4):
- SLC12A7 (solute carrier family 12 member 7): inhibitor; GuideToPharmacology
- SLC12A6 (solute carrier family 12 member 6): inhibitor; GuideToPharmacology
- SLC12A4 (solute carrier family 12 member 4): inhibitor; GuideToPharmacology
- SLC12A5 (solute carrier family 12 member 5): inhibitor; GuideToPharmacology

Compound: DIOA
